Organism: Danio rerio
Source: Alliance of Genome Resources curated wild-type expression (part 4 of 4)
Aspect: zebrafish anatomy

Genes expressed here, continued:
- gabarapa: (Adult, RT-PCR) PMID:32520982
- mylk3 (myosin light chain kinase 3): (Larval:Day 5, RNA in situ) PMID:20002541; (Larval:Day 4, RNA in situ) PMID:20002541; 1 more
- mir19d: (Adult, RNA-seq) PMID:35020925
- nlgn3b: (Adult, RT-PCR) PMID:20034102
- ifngr1l: (Adult, RT-PCR) PMID:19577303
- camk1da: (Adult, RT-PCR) PMID:24099663
- il2rga: (Adult, RT-PCR) PMID:26590317
- mir7147: (Adult, RNA-seq) PMID:35020925
- amph: (Adult, RT-PCR) PMID:26927518
- cxcl18a.1: (Adult, RT-PCR) PMID:18778789
- prox1a: (Hatching:Long-pec, immunohistochemistry) PMID:9767161
- malat1: (Adult, RT-PCR) PMID:30248354; (Adult, RT-PCR) PMID:31043511; 1 more
- bcl2l10: (Adult, RT-PCR) PMID:16888646
- bmp4: (Pharyngula:High-pec, RNA in situ); (Pharyngula:High-pec, RNA in situ) PMID:27747403; 13 more
- atp5mc1: (Pharyngula:High-pec, RNA in situ); (Hatching:Long-pec, RNA in situ)
- caspb: (Adult, RT-PCR) PMID:30150286
- icn2: (Adult, RT-PCR) PMID:18275604
- kcnma1b: (Larval:Protruding-mouth, RT-PCR) PMID:33629867
- cryaba: (Hatching:Long-pec, RNA in situ) PMID:29162721
- smad3b: (Hatching:Long-pec, RNA in situ) PMID:29522173
- wu:fb82f03: (Larval:Protruding-mouth, RNA in situ)
- lef1: (Hatching:Long-pec, RNA in situ) PMID:30044923
- jmjd6: (Larval:Protruding-mouth, RNA in situ) PMID:15469976
- nppb: (Larval:Days 14-20, RT-PCR) PMID:33032360; (Hatching:Long-pec, RNA in situ) PMID:24353062; 18 more
- her7: (Adult, RT-PCR) PMID:22808219
- rhol: (Adult, expression assay) PMID:26450929
- il1b: (Adult, RT-PCR) PMID:32372324
- ndufs6: (Adult, RT-PCR) PMID:41768586
- tbxas1: (Hatching:Long-pec, RT-PCR) PMID:18272595
- gata4: (Adult, western) PMID:32580940; (Larval:Day 6, RNA in situ) PMID:15013808; 3 more
- nr0b2a: (Larval:Protruding-mouth, RT-PCR) PMID:18230668
- trpv4: (Adult, RT-PCR) PMID:23943873
- lbh: (Adult, western) PMID:25999792
- rtn1b: (Adult, RT-PCR) PMID:15858203
- cldn3d: (Adult, RT-PCR) PMID:23726886
- cfdp1: (Larval:Day 5, RNA in situ) PMID:37566073
- thbs3b (thrombospondin 3b): (Larval:Protruding-mouth, RNA-seq) PMID:38113759
- cygb2: (Adult, RT-PCR) PMID:26721561; (Adult, RT-PCR) PMID:16199220
- dyrk1ab: (Hatching:Long-pec, RNA in situ) PMID:31043432; (Larval:Protruding-mouth, RNA in situ) PMID:31043432
- shroom4: (Hatching:Long-pec, RNA in situ) PMID:36379543
- fbln2: (Hatching:Long-pec, RNA in situ); (Pharyngula:High-pec, RNA in situ)
- oxt: (Adult, RT-PCR) PMID:21104292
- tmtops3a: (Adult, expression assay) PMID:26450929
- ambra1b: (Hatching:Long-pec, RNA in situ) PMID:32320344; (Larval:Protruding-mouth, RT-PCR) PMID:32320344
- clcn3: (Adult, RT-PCR) PMID:26327813
- pacsin1a: (Adult, RT-PCR) PMID:35616009
- ifi30a (IFI30 lysosomal thiol reductase a): (Adult, RT-PCR) PMID:22982335
- itgb1b: (Adult, RT-PCR) PMID:16787535
- gsdmea: (Adult, RT-PCR) PMID:36553541
- taf1: (Larval:Day 4, RNA in situ) PMID:37746814
- il22: (Hatching:Long-pec, RT-PCR) PMID:23999050; (Larval:Protruding-mouth, RT-PCR) PMID:23999050; 11 more
- npr1a: (Larval:Protruding-mouth, RNA in situ) PMID:30018004; (Adult, RT-PCR) PMID:30018004
- nlrb5: (Adult, RT-PCR) PMID:24858030
- unc5b: (Hatching:Long-pec, RNA in situ) PMID:17708418
- wt1a: (Hatching:Long-pec, RNA in situ) PMID:18206866; (Hatching:Long-pec, RNA in situ) PMID:35087838; 1 more
- col22a1: (Larval:Protruding-mouth, RNA in situ) PMID:30541770
- dspb: (Adult, expression assay) PMID:25583992; (Larval:Day 4, RNA in situ) PMID:29522173; 1 more
- hemgn: (Larval:Day 6, RNA in situ) PMID:30097520
- celsr1b: (Adult, RT-PCR) PMID:25715737
- csf3b: (Adult, RT-PCR) PMID:24128862
- atp5if1a: (Adult, RT-PCR) PMID:41768586
- slc2a10: (Adult, RT-PCR) PMID:21553381; (Adult, RT-PCR) PMID:19458281
- kcnh6a: (Larval:Protruding-mouth, expression assay) PMID:18250272; (Adult, RT-PCR) PMID:20438705; 2 more
- ugt5g1 (UDP glucuronosyltransferase 5 family, polypeptide G1): (Adult, RT-PCR) PMID:24728488
- slc19a1: (Juvenile:Days 30-44, RT-PCR) PMID:38324257
- im:7140810: (Pharyngula:High-pec, RNA in situ); (Hatching:Long-pec, RNA in situ)
- mybpc3: (Adult, expression assay) PMID:25583992; (Larval:Protruding-mouth, RNA in situ) PMID:24047589; 6 more
- hoxb5b: (Larval:Protruding-mouth, RT-PCR) PMID:18230668
- cox8b: (Adult, RT-PCR) PMID:20233836
- gsna: (Hatching:Long-pec, RNA in situ); (Adult, RT-PCR) PMID:17548429; 2 more
- klhl40a: (Adult, RT-PCR) PMID:23746549
- higd1a: (Adult, RT-PCR) PMID:26227973
- camk2n2a: (Adult, RT-PCR) PMID:20925123
- il21: (Adult, RT-PCR) PMID:27856326
- crhb: (Adult, RT-PCR) PMID:28539353
- twist1a (twist family bHLH transcription factor 1a): (Larval:Protruding-mouth, RT-PCR) PMID:32070236; (Adult, RT-PCR) PMID:20858732
- smyd3: (Adult, RT-PCR) PMID:21887258; (Hatching:Long-pec, RNA in situ) PMID:25997738
- im:7151449: (Hatching:Long-pec, RNA in situ); (Pharyngula:High-pec, RNA in situ)
- cdt1: (Adult, RNA-seq) PMID:37961805
- angptl7: (Adult, RNA-seq) PMID:34523214
- mtbl: (Adult, RT-PCR) PMID:26571427
- nrf1: (Adult, RT-PCR) PMID:32372324
- hhatla: (Hatching:Long-pec, RNA in situ) PMID:33052609
- opn8a: (Adult, expression assay) PMID:26450929
- col2a1b: (Adult, RT-PCR) PMID:33383974
- rlbp1b: (Hatching:Long-pec, RNA in situ); (Pharyngula:High-pec, RNA in situ); 1 more
- myl12.1: (Hatching:Long-pec, RNA in situ) PMID:38832028
- tmem18: (Adult, RT-PCR) PMID:33086065
- sox11b (SRY-box transcription factor 11b): (Adult, RT-PCR) PMID:33061816
- ahr2: (Hatching:Long-pec, RNA in situ) PMID:12151636; (Larval:Day 4, RNA in situ) PMID:12151636; 2 more
- slc22a7b.4: (Adult, RT-PCR) PMID:27519738
- pomt1: (Adult, RT-PCR) PMID:20466645
- bdnf: (Adult, RT-PCR) PMID:15153250
- vapa: (Larval:Protruding-mouth, RNA in situ) PMID:29879376; (Larval:Protruding-mouth, RT-PCR) PMID:29879376
- valopa: (Adult, expression assay) PMID:26450929
- fpgs: (Juvenile:Days 30-44, RT-PCR) PMID:38324257
- fndc5b: (Juvenile:Days 45-89, RT-PCR) PMID:28666854; (Adult, RT-PCR) PMID:28666854
- mir135b: (Adult, RNA-seq) PMID:35020925
- arl6: (Adult, RT-PCR) PMID:20333246
- myh7: (Hatching:Long-pec, RNA in situ) PMID:28106108; (Hatching:Long-pec, RNA in situ) PMID:16323078; 13 more
- dre-mir-146b-1 (microRNA 146b-1): (Adult, RNA-seq) PMID:35020925
- mat2aa: (Adult, RT-PCR) PMID:23283723; (Hatching:Long-pec, RNA in situ) PMID:23283723; 1 more
- dre-mir-130a-1: (Adult, RNA-seq) PMID:35020925
- foxh1: (Hatching:Pec-fin, RNA in situ) PMID:23892003
- calcrla: (Adult, RT-PCR) PMID:21542008
- tmem47: (Adult, RT-PCR) PMID:23726886
- serpine1: (Adult, RT-PCR) PMID:32372324
- acsl1b: (Pharyngula:High-pec, RNA in situ); (Hatching:Long-pec, RNA in situ); 1 more
- pomgnt2: (Larval:Protruding-mouth, RNA in situ) PMID:22958903
- mir10a: (Adult, RNA-seq) PMID:35020925
- dre-mir-7ba: (Adult, RNA-seq) PMID:35020925
- aco2 (aconitase 2, mitochondrial): (Adult, RT-PCR) PMID:33836087
- rbm38: (Adult, RT-PCR) PMID:32372324; (Adult, RNA-seq) PMID:32372324
- irx4a: (Hatching:Long-pec, RNA in situ) PMID:21556064; (Pharyngula:Prim-5, RNA in situ) PMID:21556064; 3 more
- fabp4b: (Adult, RT-PCR) PMID:18445037
- cox4i1: (Adult, RT-PCR) PMID:32372324; (Adult, RT-PCR) PMID:20233836
- cd86 (CD86 molecule): (Adult, RT-PCR) PMID:24532580
- ftsj1: (Hatching:Long-pec, RNA in situ) PMID:33436952
- lft2: (Hatching:Long-pec, RNA in situ) PMID:18515656
- hspb12: (Pharyngula:High-pec, RNA in situ) PMID:18161059; (Pharyngula:Prim-25, RNA in situ) PMID:18161059; 5 more
- sat1b: (Adult, RT-PCR) PMID:23326562
- tm9sf4: (Adult, RT-PCR) PMID:20820770
- lats1 (large tumor suppressor kinase 1): (Adult, RT-PCR) PMID:19842174
- ucn3l: (Adult, RT-PCR) PMID:28539353; (Adult, RT-PCR) PMID:20533356
- atp6v0d1: (Adult, RT-PCR) PMID:23375000
- mapk9: (Hatching:Long-pec, RT-PCR) PMID:32421721
- acta1b: (Pharyngula:Prim-5, RT-PCR) PMID:29420541; (Juvenile:Days 30-44, RT-PCR) PMID:29420541; 19 more
- vclb: (Hatching:Long-pec, RNA in situ) PMID:27578788
- socs3b: (Hatching:Long-pec, RT-PCR) PMID:28211472
- gjb1a: (Juvenile:Days 45-89, RT-PCR) PMID:24811980; (Adult, RT-PCR) PMID:18649188
- slc2a1l: (Adult, RT-PCR) PMID:19458281
- tpm2: (Adult, RT-PCR) PMID:27998020
- tm9sf3: (Adult, RT-PCR) PMID:20820770
- mir125c: (Adult, RNA-seq) PMID:35020925
- glis2a: (Adult, RT-PCR) PMID:24069149
- cbx6a: (Adult, RT-PCR) PMID:32230868
- fabp3: (Adult, RT-PCR) PMID:17480210
- prmt5: (Adult, western) PMID:31533925
- dnmt3ba: (Adult, RT-PCR) PMID:22450363
- calcrl2: (Adult, RT-PCR) PMID:21542008
- gja10b: (Adult, RT-PCR) PMID:18649188
- acvr2ba: (Adult, RT-PCR) PMID:10459865
- scd: (Adult, RT-PCR) PMID:35252813; (Adult, RT-PCR) PMID:18593860
- myh6: (Larval:Day 5, immunohistochemistry) PMID:31735076; (Larval:Day 4, RT-PCR) PMID:25583992; 13 more
- fezf2: (Larval:Day 4, RT-PCR) PMID:34923164
- sik1: (Adult, RNA-seq) PMID:34083748
- ca2: (Adult, RT-PCR) PMID:18322140
- clcn5a: (Adult, RT-PCR) PMID:26327813
- adamts14: (Adult, RT-PCR) PMID:25879701
- mir145: (Adult, RNA-seq) PMID:35020925; (Hatching:Long-pec, RNA in situ) PMID:19805048
- xgb: (Adult, RT-PCR) PMID:27407144
- elf3 (E74 like ETS transcription factor 3): (Larval:Day 4, RNA in situ) PMID:36383615
- aldh2.2: (Adult, RT-PCR) PMID:17312945; (Hatching:Long-pec, RNA in situ); 1 more
- crip2: (Larval:Day 5, RNA in situ) PMID:40074973; (Pharyngula:High-pec, RNA in situ); 4 more
- aldh1l1: (Adult, RT-PCR) PMID:24747731
- tp53bp2a: (Adult, RT-PCR) PMID:24362258
- irf4b: (Adult, RNA-seq) PMID:34523214; (Adult, RT-PCR) PMID:25735871; 1 more
- valopb: (Adult, expression assay) PMID:26450929
- ids: (Adult, RT-PCR) PMID:19761845
- tbx20: (Pharyngula:High-pec, RNA in situ); (Hatching:Pec-fin, RNA in situ) PMID:16314582; 10 more
- st3gal5: (Adult, RT-PCR) PMID:30405127; (Adult, RT-PCR) PMID:25534026; 1 more
- il10ra: (Adult, RT-PCR) PMID:21906622
- slc2a3a: (Adult, RT-PCR) PMID:19458281
- prnpa: (Hatching:Long-pec, RNA in situ) PMID:15654888
- kcnk5a: (Adult, RT-PCR) PMID:24453984
- mcu: (Larval:Protruding-mouth, RT-PCR) PMID:33424641; (Larval:Protruding-mouth, RNA in situ) PMID:33424641; 1 more
- npc1 (Niemann-Pick disease, type C1): (Adult, RT-PCR) PMID:29897878
- pot1: (Adult, RT-PCR) PMID:28437249
- zgc:55558: (Adult, RT-PCR) PMID:18682746
- rnasel3 (ribonuclease like 3): (Adult, RT-PCR) PMID:17347156; (Adult, RNA in situ) PMID:18852033
- gnb1a: (Larval:Protruding-mouth, western) PMID:19805292
- slc2a2 (solute carrier family 2 member 2): (Adult, RT-PCR) PMID:19458281; (Adult, RT-PCR) PMID:19776250
- kcnk1a: (Larval:Protruding-mouth, RNA in situ) PMID:27103460
- actn2a (actinin, alpha 2a): (Adult, RT-PCR) PMID:33032360; (Adult, expression assay) PMID:25583992
- flt3: (Adult, RT-PCR) PMID:24591202; (Larval:Protruding-mouth, RNA in situ) PMID:24591202; 1 more
- gja3: (Adult, RT-PCR) PMID:18649188; (Pharyngula:High-pec, RNA in situ) PMID:20675583
- pacsin1b: (Adult, RT-PCR) PMID:35616009
- klf2b: (Larval:Day 4, RNA in situ) PMID:32249387; (Larval:Protruding-mouth, RT-PCR) PMID:36639367
- gnrh2: (Adult, RT-PCR) PMID:16132106
- idh1: (Larval:Protruding-mouth, RNA in situ) PMID:24588364; (Hatching:Long-pec, RNA in situ) PMID:24588364
- b3glcta: (Hatching:Long-pec, RNA in situ) PMID:28926587; (Larval:Day 4, RNA in situ) PMID:28926587; 1 more
- pafah1b1a: (Adult, RT-PCR) PMID:19657569; (Adult, RNA-seq) PMID:34083748
- itln6: (Adult, RT-PCR) PMID:19100836
- mov10a: (Adult, RT-PCR) PMID:35886872
- chrm2a: (Pharyngula:High-pec, RNA in situ); (Hatching:Long-pec, RNA in situ); 2 more
- tjp1b: (Hatching:Long-pec, RNA in situ) PMID:17632043
- sting1: (Adult, RT-PCR) PMID:32285982
- pvrl2l (PVR cell adhesion molecule related 2 like): (Pharyngula:High-pec, RNA in situ); (Hatching:Long-pec, RNA in situ)
- cfh: (Adult, RT-PCR) PMID:20668901
- fabp10a: (Adult, RT-PCR) PMID:24299108
- eif2ak2: (Adult, RT-PCR) PMID:18312693
- fabp4a: (Adult, RT-PCR) PMID:22520026; (Adult, RT-PCR) PMID:17480210
- nlgn4xb: (Adult, RT-PCR) PMID:20034102
- egf: (Adult, RT-PCR) PMID:23636770; (Larval:Protruding-mouth, RT-PCR) PMID:27846271
- atp6v1h: (Adult, RT-PCR) PMID:23375000
- fgf17: (Adult, RNA in situ) PMID:17081981
- slc2a1b: (Adult, RT-PCR) PMID:19458281; (Adult, RNA-seq) PMID:34083748
- pinx1: (Adult, RT-PCR) PMID:18583067
- wnt11: (Hatching:Long-pec, RNA in situ) PMID:23533583
- nr2f5: (Larval:Protruding-mouth, RT-PCR) PMID:18230668
- cox6b1 (cytochrome c oxidase subunit 6B1): (Adult, RT-PCR) PMID:20233836
- mych: (Larval:Protruding-mouth, RNA in situ) PMID:18446220
- aldocb: (Hatching:Long-pec, RNA in situ); (Pharyngula:High-pec, RNA in situ)
- parlb: (Adult, RT-PCR) PMID:22506991
- crhr2: (Adult, RT-PCR) PMID:28539353
- soul2: (Pharyngula:High-pec, RNA in situ); (Hatching:Long-pec, RNA in situ)
- cnnm2b: (Adult, RT-PCR) PMID:23636770
- irx1a: (Larval:Day 5, RNA in situ) PMID:15497138; (Hatching:Long-pec, RNA in situ) PMID:15497138
- rcan1a: (Hatching:Long-pec, RNA in situ); (Pharyngula:High-pec, RNA in situ)
- casq1a: (Adult, RT-PCR) PMID:32372920
- atp6v1e1b: (Adult, RT-PCR) PMID:23375000
- cbx6b: (Adult, RT-PCR) PMID:32230868
- lygl2: (Adult, RT-PCR) PMID:36551460
- st6galnac3: (Adult, RT-PCR) PMID:30405127
- slc22a7a: (Adult, RT-PCR) PMID:27519738
- angptl2b: (Adult, RT-PCR) PMID:15939380
- ahr1a: (Adult, RT-PCR) PMID:12130674
- napepld: (Juvenile:Days 45-89, RT-PCR) PMID:38977258
- oprm1: (Hatching:Long-pec, RNA in situ) PMID:23226419
- smad4a: (Adult, RT-PCR) PMID:27477184
- st6galnac (ST6 (alpha-N-acetyl-neuraminyl-2,3-beta-galactosyl-1,3)-N-acetylgalactosaminide alpha-2,6-sialyltransferase): (Adult, RT-PCR) PMID:30405127
- hrh3 (histamine receptor H3): (Adult, RT-PCR) PMID:17266939
- cebpa: (Adult, RT-PCR) PMID:40603434
- ctsk: (Adult, RNA-seq) PMID:31509740; (Pharyngula:High-pec, RNA in situ); 1 more
- psen2: (Larval:Day 4, expression assay) PMID:25583992; (Adult, expression assay) PMID:25583992
- mrap2b: (Adult, RT-PCR) PMID:20138960
- gata6: (Pharyngula:High-pec, RNA in situ); (Hatching:Long-pec, RNA in situ) PMID:15013808; 4 more
- st3gal2: (Adult, RT-PCR) PMID:30405127; (Adult, RT-PCR) PMID:25534026
- brd2a: (Pharyngula:High-pec, RNA in situ) PMID:18402692
- bag3: (Larval:Day 4, expression assay) PMID:25583992; (Adult, expression assay) PMID:25583992; 1 more
- tlr8a: (Adult, RT-PCR) PMID:14687933
- ugt5c3: (Adult, RT-PCR) PMID:24728488
- c3a.2 (complement C3a, tandem duplicate 2): (Adult, RT-PCR) PMID:24926798
- cbx7b: (Adult, RT-PCR) PMID:32230868
- fgfrl1a: (Hatching:Long-pec, RNA in situ) PMID:17011755
- mir10965-2: (Adult, RNA-seq) PMID:35020925
- st3gal4: (Hatching:Long-pec, RNA in situ) PMID:25534026; (Adult, RT-PCR) PMID:30405127; 1 more
- ptmab: (Adult, RT-PCR) PMID:26450176
- abcc4: (Adult, RT-PCR) PMID:25478949
- parvb: (Hatching:Long-pec, RNA in situ) PMID:18436206
- dnm2b: (Adult, RT-PCR) PMID:23418470
- mfn2: (Hatching:Long-pec, RNA in situ) PMID:20951042
- prnprs3: (Larval:Protruding-mouth, RNA in situ) PMID:15654888; (Larval:Days 7-13, RNA in situ) PMID:15654888; 1 more
- apoba: (Hatching:Long-pec, RNA in situ) PMID:25633982
- desmb (desmin b): (Adult, expression assay) PMID:25583992
- scn1laa: (Larval:Days 7-13, RNA in situ) PMID:24002024
- bmpr1bb: (Adult, RT-PCR) PMID:21775673
- hsd17b12a: (Adult, RT-PCR) PMID:22061621
- foxe1: (Adult, RT-PCR) PMID:19488987
- lss: (Adult, RT-PCR) PMID:24357328
- ankef1a (ankyrin repeat and EF-hand domain containing 1a): (Adult, RT-PCR) PMID:31520739
- opn6a: (Adult, expression assay) PMID:26450929
- uhrf1: (Adult, RT-PCR) PMID:17242348
- c3a.4: (Adult, RT-PCR) PMID:24926798
- atg3: (Adult, RT-PCR) PMID:32520982
- pias4a: (Adult, RT-PCR) PMID:22345667
- si:ch211-213d14.3: (Adult, RT-PCR) PMID:31043511
- hes2.2: (Adult, RT-PCR) PMID:22808219
- oprd1a (opioid receptor, delta 1a): (Hatching:Long-pec, RNA in situ) PMID:23226419
- gnrh3: (Adult, RT-PCR) PMID:21669817
- idh2: (Adult, RT-PCR) PMID:24588364
- epg5: (Larval:Protruding-mouth, RNA in situ) PMID:30806141; (Adult, RT-PCR) PMID:30806141
- socs4: (Adult, RT-PCR) PMID:35204004
- kcnk3b: (Larval:Protruding-mouth, RT-PCR) PMID:24374141; (Larval:Protruding-mouth, RNA in situ) PMID:24374141
- yy1a: (Larval:Protruding-mouth, RNA in situ) PMID:26924789
- acsl2: (Adult, RT-PCR) PMID:24330521
- mir18b: (Adult, RNA-seq) PMID:35020925
- casp3a: (Adult, RT-PCR) PMID:32372324
- tp63: (Adult, RT-PCR) PMID:12859970
- slc7a6os: (Adult, RT-PCR) PMID:25803583
- gapdh: (Adult, RT-PCR) PMID:26310270; (Adult, RT-PCR) PMID:16210364; 4 more
- tbx2b: (Larval:Protruding-mouth, RT-PCR) PMID:17367767; (Larval:Protruding-mouth, RNA in situ) PMID:24441423; 3 more
- myl10: (Hatching:Long-pec, RNA in situ) PMID:18343897
- nexn: (Larval:Day 4, expression assay) PMID:25583992; (Adult, RT-PCR) PMID:32762296; 3 more
- ttn.1: (Hatching:Long-pec, RNA in situ); (Adult, RT-PCR) PMID:27725266; 2 more
- slc9a8: (Adult, RT-PCR) PMID:17913841
- cox6b2: (Adult, RT-PCR) PMID:20233836
- ywhaqb: (Adult, RT-PCR) PMID:17492136
- pomt2: (Adult, RT-PCR) PMID:20466645
- fgf18b: (Hatching:Long-pec, RNA in situ) PMID:19562753
- maoa: (Larval:Day 5, RNA in situ); (Adult, RT-PCR) PMID:16917825
- cnga3a (cyclic nucleotide gated channel subunit alpha 3a): (Adult, RT-PCR) PMID:16887101
- st3gal8: (Pharyngula:High-pec, RNA in situ); (Hatching:Long-pec, RNA in situ)
- prss1: (Hatching:Long-pec, RNA in situ) PMID:19103803
- ldb3a: (Adult, RT-PCR) PMID:32762296; (Hatching:Long-pec, RNA in situ) PMID:16982050; 2 more
- tnfsf14a: (Adult, RT-PCR) PMID:23041296
- rbpms2a: (Pharyngula:High-pec, RNA in situ); (Hatching:Long-pec, RNA in situ) PMID:29975683; 1 more
- tmsb4x: (Pharyngula:High-pec, RNA in situ) PMID:24732964; (Larval:Protruding-mouth, RNA in situ) PMID:24732964
- adpgk (ADP dependent glucokinase): (Adult, RT-PCR) PMID:19087890
- tpp1: (Adult, RT-PCR) PMID:28437249
- col1a2: (Adult, RT-PCR) PMID:24577447
- mov10b.1: (Adult, RT-PCR) PMID:35886872
- opn7c: (Adult, expression assay) PMID:26450929
- ptgir: (Adult, RT-PCR) PMID:23770421
- mapk10: (Hatching:Long-pec, RT-PCR) PMID:32421721
- cxadr: (Larval:Day 4, immunohistochemistry) PMID:18062954
- cfap418: (Adult, RT-PCR) PMID:27008867
- nlgn3a: (Adult, RT-PCR) PMID:20034102
- thbs2b: (Larval:Protruding-mouth, RNA-seq) PMID:38113759
- siae: (Adult, RT-PCR) PMID:28922741
- tmem230a: (Adult, RT-PCR) PMID:28542953
- hif1al: (Adult, RT-PCR) PMID:33037038; (Adult, RT-PCR) PMID:23034716; 2 more
- khdrbs1a: (Adult, RT-PCR) PMID:29354154
- sacs (sacsin molecular chaperone): (Adult, RT-PCR) PMID:23280630
- s100s: (Adult, RT-PCR) PMID:18275604
- cxcr4a: (Adult, RNA-seq) PMID:34523214
- mir737: (Adult, RNA-seq) PMID:35020925
- cox6c: (Adult, RT-PCR) PMID:41768586
- gjd2b: (Adult, RT-PCR) PMID:18649188
- panx3: (Adult, RT-PCR) PMID:22922822
- slc48a1a: (Adult, RT-PCR) PMID:30248094
- tp53bp2b: (Adult, RT-PCR) PMID:24362258
- id4: (Hatching:Long-pec, RNA in situ) PMID:26892463
- gjb10: (Adult, RT-PCR) PMID:18649188
- mir489: (Adult, RNA-seq) PMID:35020925
- opn1mw3: (Adult, expression assay) PMID:26450929
- prrx1a: (Larval:Protruding-mouth, RNA in situ) PMID:28974514
- cep41: (Hatching:Pec-fin, RNA in situ) PMID:22246503; (Hatching:Long-pec, RNA in situ) PMID:22246503
- ddx18: (Hatching:Long-pec, RNA in situ) PMID:21653321
- foxp1b: (Hatching:Long-pec, RNA in situ) PMID:17876603; (Larval:Day 5, RNA in situ) PMID:17876603; 1 more
- gsdmeb: (Adult, RT-PCR) PMID:36553541
- kdrl: (Hatching:Long-pec, RNA in situ) PMID:16170785; (Adult, RNA-seq) PMID:34523214
- msx3: (Larval:Protruding-mouth, RT-PCR) PMID:24441423
- mir122: (Adult, RNA-seq) PMID:35020925
- slit3: (Hatching:Long-pec, RNA in situ) PMID:23226307
- mir18a: (Adult, RNA-seq) PMID:35020925
- col6a2: (Adult, RT-PCR) PMID:31882701
- smad3a: (Adult, RT-PCR) PMID:38057295
- atad5b: (Adult, RT-PCR) PMID:30508673
- nf1a: (Hatching:Long-pec, RNA in situ) PMID:19966217
- entpd8: (Adult, RT-PCR) PMID:19922813
- melk: (Adult, RT-PCR) PMID:16024803
- mmp13a.1: (Adult, RT-PCR) PMID:24577447; (Adult, RNA-seq) PMID:31509740
- ankrd2: (Adult, RT-PCR) PMID:30252882
- tacr3l: (Adult, RT-PCR) PMID:22580006
- mir363: (Adult, RNA-seq) PMID:35020925
- neo1a (neogenin 1a): (Adult, RT-PCR) PMID:12351191
- gig2p: (Adult, RT-PCR) PMID:23593256
- foxo6b: (Hatching:Long-pec, RNA in situ) PMID:28826496
- per1b: (Larval:Day 5, RT-PCR) PMID:25544291
- pln1: (Larval:Day 4, expression assay) PMID:25583992; (Adult, RT-PCR) PMID:25583992; 2 more
- cyp3c3: (Adult, RT-PCR) PMID:25073111
- cacnb2b: (Adult, RT-PCR) PMID:18419826
- mir454b: (Adult, RNA-seq) PMID:35020925
- mir202: (Adult, RNA-seq) PMID:35020925
- klf2a (KLF transcription factor 2a): (Hatching:Long-pec, RNA in situ) PMID:37019926; (Hatching:Long-pec, RNA in situ) PMID:26506092; 3 more
- irak4: (Adult, RT-PCR) PMID:15829296
- atp5mc3b (ATP synthase membrane subunit c locus 3b): (Pharyngula:High-pec, RNA in situ); (Hatching:Long-pec, RNA in situ)
- rbp7b: (Adult, RT-PCR) PMID:20398800
- plaua: (Adult, RT-PCR) PMID:22733817
- cd248a: (Adult, RT-PCR) PMID:40097701
- c3a.5: (Adult, RT-PCR) PMID:24926798
- cxcl11.3: (Adult, RT-PCR) PMID:18778789
- pdcd2: (Adult, RT-PCR) PMID:22800338
- orai1b (ORAI calcium release-activated calcium modulator 1b): (Larval:Protruding-mouth, RNA in situ) PMID:22302996; (Hatching:Long-pec, RNA in situ) PMID:22302996
- rnaset2l: (Adult, RT-PCR) PMID:19619322
- soat1: (Adult, RT-PCR) PMID:27936201
- syne1a (spectrin repeat containing, nuclear envelope 1a): (Adult, expression assay) PMID:25583992
- mep1a.1: (Adult, RT-PCR) PMID:17516848
- mir92b: (Adult, RNA-seq) PMID:35020925
- ptger2a: (Adult, RT-PCR) PMID:23770421
- kcnj11: (Larval:Protruding-mouth, RNA in situ) PMID:34558132
- ambra1a: (Hatching:Long-pec, RNA in situ) PMID:32320344; (Larval:Protruding-mouth, RT-PCR) PMID:32320344
- tmem39b: (Adult, RT-PCR) PMID:36232766
- mstna: (Adult, RT-PCR) PMID:17289047
- fntb (farnesyltransferase, CAAX box, subunit beta): (Adult, immunohistochemistry) PMID:25517466
- cdh5: (Hatching:Long-pec, RNA in situ) PMID:16719917; (Hatching:Long-pec, RNA in situ) PMID:15802528; 1 more
- snai2: (Adult, RT-PCR) PMID:20858732
- znfl2a: (Larval:Protruding-mouth, RT-PCR) PMID:24441423
- scn4ab: (Adult, RT-PCR) PMID:16830092
- six6a: (Adult, RT-PCR) PMID:30765521
- mirlet7j: (Adult, RNA-seq) PMID:35020925
- ca6: (Adult, immunohistochemistry) PMID:29230365
- tmprss4a: (Adult, RT-PCR) PMID:21657981
- slc2a12: (Larval:Protruding-mouth, RT-PCR) PMID:25326603; (Hatching:Long-pec, RT-PCR) PMID:25326603; 2 more
- nf1b: (Hatching:Long-pec, RNA in situ) PMID:19966217
- calcrlb (calcitonin receptor like receptor b): (Adult, RT-PCR) PMID:21542008
- pyyb: (Adult, RT-PCR) PMID:23508731
- socs1a: (Adult, RT-PCR) PMID:21421851
- cyp1a: (Adult, RT-PCR) PMID:17445853; (Adult, RT-PCR) PMID:19103147; 1 more
- ptpn22: (Hatching:Long-pec, RT-PCR) PMID:36574072
- ppargc1a: (Adult, RT-PCR) PMID:27856326; (Adult, RT-PCR) PMID:32372324
- vav2: (Hatching:Long-pec, RNA in situ) PMID:30448225; (Larval:Protruding-mouth, RNA in situ) PMID:30448225
- nrarpb: (Larval:Day 4, RT-PCR) PMID:34923164
- cyp26b1: (Larval:Protruding-mouth, RT-PCR) PMID:18230668
- lama5: (Hatching:Long-pec, RNA in situ); (Pharyngula:High-pec, RNA in situ)
- oip5-as1: (Adult, RT-PCR) PMID:31043511
- ucp2: (Adult, RT-PCR) PMID:21464954
- mir27d: (Adult, RNA-seq) PMID:35020925
- impdh1a (inosine monophosphate dehydrogenase 1a): (Adult, RT-PCR) PMID:25714999
- cap1: (Adult, immunohistochemistry) PMID:23022774
- gpib: (Adult, RT-PCR) PMID:19166981; (Adult, northern) PMID:19166981
- adamts18: (Adult, RT-PCR) PMID:25879701
- amfra: (Adult, western) PMID:25064675
- mmp9: (Hatching:Long-pec, RT-PCR) PMID:27893754; (Adult, RT-PCR) PMID:24577447; 1 more
- keap1a (kelch like ECH associated protein 1a): (Adult, RT-PCR) PMID:18057000
- ftr82: (Pharyngula:High-pec, RNA in situ); (Hatching:Long-pec, RNA in situ)
- tln1: (Adult, RT-PCR) PMID:26310270; (Hatching:Long-pec, RT-PCR) PMID:26310270
- gata1a: (Adult, RT-PCR) PMID:33037038
- slc38a9: (Hatching:Long-pec, RNA in situ) PMID:35457018; (Larval:Protruding-mouth, RNA in situ) PMID:35457018
- prkg1a: (Adult, RT-PCR) PMID:30269816
- cygb1: (Adult, RT-PCR) PMID:16199220; (Adult, RT-PCR) PMID:26721561
- vdra: (Adult, RT-PCR) PMID:23029160; (Adult, RT-PCR) PMID:28514663
- hes2.1: (Adult, RT-PCR) PMID:22808219
- clcn6: (Adult, RT-PCR) PMID:26327813
- ccnd1: (Adult, RT-PCR) PMID:38057295
- adamts8a: (Adult, RT-PCR) PMID:25879701
- igfbp1a: (Adult, RT-PCR) PMID:17828398
- st6galnac4: (Adult, RT-PCR) PMID:30405127
- tlr21: (Adult, RT-PCR) PMID:24282308
- ldha: (Pharyngula:High-pec, RNA in situ); (Hatching:Long-pec, RNA in situ); 1 more
- dnm3a: (Adult, RT-PCR) PMID:23418470
- adgrg4a: (Larval:Protruding-mouth, RT-PCR) PMID:34767447
- cdnf: (Hatching:Long-pec, RNA in situ) PMID:32631936; (Larval:Protruding-mouth, RNA in situ) PMID:32631936
- rhag: (Larval:Day 4, RNA in situ) PMID:19279128; (Larval:Days 7-13, RNA in situ) PMID:19279128
- tmem218: (Adult, RT-PCR) PMID:35137054
- opn4.1: (Adult, expression assay) PMID:26450929
- cap2: (Adult, western) PMID:23022774; (Adult, immunohistochemistry) PMID:23022774; 1 more
- adamts2a: (Adult, RT-PCR) PMID:25879701
- aplp2: (Adult, RT-PCR) PMID:22275008
- kat2b: (Hatching:Long-pec, RNA in situ) PMID:29174768
- dnajb6a (DnaJ heat shock protein family (Hsp40) member B6a): (Adult, northern) PMID:27642634
- ptgs1: (Hatching:Long-pec, RT-PCR) PMID:18272595; (Adult, RT-PCR) PMID:17112475; 1 more
- tnrc6ba: (Adult, RT-PCR) PMID:33836087
- hsp90aa1.1: (Hatching:Long-pec, RNA in situ) PMID:17586488
- neu3.4: (Adult, RT-PCR) PMID:30405127
- cd83: (Adult, RT-PCR) PMID:24532580
- mir93: (Adult, RNA-seq) PMID:35020925
- park7: (Adult, RT-PCR) PMID:17166173
- hspd1 (heat shock protein family D (Hsp60) member 1): (Adult, RT-PCR) PMID:32520982
- lmo7a: (Hatching:Long-pec, RNA in situ) PMID:19035355
- slc22a7b.3: (Adult, RT-PCR) PMID:27519738
- lclat1: (Adult, RT-PCR) PMID:40603434
- vapb: (Larval:Protruding-mouth, RT-PCR) PMID:29879376; (Larval:Protruding-mouth, RNA in situ) PMID:29879376
- mir456: (Adult, RNA-seq) PMID:35020925
- col6a1: (Adult, RT-PCR) PMID:31882701
- panx1a: (Adult, RT-PCR) PMID:22922822; (Adult, RT-PCR) PMID:18649188
- vhl (von Hippel-Lindau tumor suppressor): (Adult, RT-PCR) PMID:27777301
- ltbp3: (Hatching:Long-pec, RNA in situ) PMID:25772472; (Hatching:Long-pec, RNA in situ) PMID:26732840; 2 more
- oclnb (occludin b): (Adult, RT-PCR) PMID:20553723
- gnrhr1: (Adult, RT-PCR) PMID:21669817
- mecom: (Larval:Day 4, RT-PCR) PMID:34923164
- cfhl3: (Adult, RT-PCR) PMID:20668901
- lhx9: (Hatching:Long-pec, RNA in situ) PMID:33579692; (Hatching:Pec-fin, RNA in situ) PMID:33579692
- unc93b1: (Adult, RT-PCR) PMID:24282308
- kif5ba: (Adult, RT-PCR) PMID:23684767
- slc2a5: (Adult, RT-PCR) PMID:19458281
- thpo: (Adult, RT-PCR) PMID:24869937
- csf1rb: (Hatching:Long-pec, RNA in situ) PMID:31932352
- cox6a1: (Adult, RT-PCR) PMID:20233836
- irs1: (Adult, RT-PCR) PMID:29390112
- slit2: (Hatching:Long-pec, RNA in situ) PMID:23226307
- glulb: (Adult, RT-PCR) PMID:39590187
- entpd3: (Adult, RT-PCR) PMID:19922813
- maml3: (Hatching:Long-pec, RT-PCR) PMID:36574072
- mir155: (Adult, RNA-seq) PMID:35020925
- slc2a9l1: (Adult, RT-PCR) PMID:19458281
- gjb9a: (Adult, RT-PCR) PMID:18649188
- dmd: (Adult, expression assay) PMID:25583992; (Larval:Day 4, expression assay) PMID:25583992
- diabloa: (Hatching:Long-pec, RNA in situ); (Pharyngula:High-pec, RNA in situ)
- asb11: (Adult, RT-PCR) PMID:22512762

Further genes annotated to more specific terms (191):
abraa, acaa2, acana, acot11b, acta2, add3a, adipor2, adma, agap1, akap13b, anxa5b, apbb1ip, apcdd1l, atp1b2b, atp2a2b, bco2l, bglap, cacna1aa, cacna1ab, cacna1ba, cacna1bb, cacna1c, cacna1db, cacna1ea, cacna1eb,
cacna1fa, cacna1fb, cacna1g, cacna1ha, cacna1hb, cacna1ia, cacna1ib, cacna1sa, cacna1sb, cacnb4a, cacnb4b, camk2b2, cemip2, col11a1a, col11a2, cox7c, cpt2, crata, ctsba, ctss2.1, cxcr4b, cxxc5a, decr1, dll4, dpf3,
dre-mir-138, dre-mir-21-1, drl, echs1, egr3, elna, elnb, emilin2a, eno2, esrra, etfa, etfb, etsrp, fbln1, fbln5, fbxo32, fn1a, foxn4, fxr1, fzd9b, hadhb, hapln1a, hey2, hmgn1b, hnf1ba,
hyal2a, ifi44a7, il11b, iqgap1, itga3b, itga5, itgav, itgb3b, jam2b, kcne1, kcnj12a, kcnj12b, kcnj3a, kcnj4, kcnk9, kcnn1b, kcnn2, kcnn3, kdr, klf4, lamb1a, lamb1b, lamb2, lamc1, lcp1,
lmcd1, lmo4la, lmod2a, lmod2b, ltbp1, map2k1, map2k2a, mapk1, meis2b, metrn, mir23a-1, mlycd, mmp14a, mmp14b, mmp2, mustn1b, mylka, nfkb2, nkx2.4b, nr2f1a, nr4a2b, nrp1a, nrp2a, nrp2b, nucleolin,
pdcd4b, pdgfaa, pdk2b, pdk3a, pdk3b, pdk4, pfkpa, pgam1a, pgam1b, pgk1, piezo1, piezo2a, pkmb, pou6f1, ppargc1b, prdx5, prss23, pth2, ptprc, rgs5a, rxrab, scn2b, scn3b, scn4aa, scn4ba,
scn4bb, scn8aa, scn8ab, sema3fb, shox2, si:ch211-156b7.4, si:ch211-265g21.1, si:ch73-105b23.6, slc25a20, slc6a6b, smtnl1, sod1, sod2, spns2, strip1, stx4, tab2, tagln, tbx2a, tbx3a, tbx3b, tbx5b, tgfb1b, tgfbr2a, thbs1a,
tnfrsf9a, tnnc1b, tpm4b, trpc1, trpc6a, tut4, vegfc, vim, vtg1, vtg2, wnt2bb, wnt9a, wnt9b, yap1, yrk, zbtb16b

Structure: heart
Blood pumping organ composed of four components: sinus venosus, atrium, cardiac ventricle and bulbus arteriosus.
Identifier: ZFA:0000114
Parent terms: is a anatomical entity; is a cavitated compound organ; part of cardiovascular system; part of pericardial region
Child terms with annotated genes: cardiac ventricle (249); sinus venosus (13); bulbus arteriosus (54); atrium (176); atrioventricular canal (68); myocardium (82); endocardium (57); epicardium (17); cardiac conduction system (14); heart valve (15); sinoatrial ring (3)
